Organism: Homo sapiens
Source: Enrichr library Rare Diseases AutoRIF ARCHS4 Predictions
Set type: genes associated with a disease
Resource: https://amp.pharm.mssm.edu/geneshot/

Genes (200):
ABCA2, ADAM11, ADAM22, ADCY1, ADGRB2, ADGRL1, AGAP1, AKAP11, ANK2, APBA1, APBA2, APBB1, APLP1, ARHGAP21, ARHGAP33, ARHGAP35, ARID1A, ARNT2, ASPNAT, ATCAY, ATN1, ATP1A3, ATP2B2, ATP2B3, ATP9A,
B3GAT1, BRSK1, BRSK2, BSN, C14orf132, CACNA1B, CACNG7, CADM2, CADM3, CAMKK2, CAMKV, CDK5R1, CELF3, CELSR2, CELSR3, CEND1, CEP170, CHRNB2, CLASP2, CLIP3, CLSTN3, CPLX2, CTNND2, DCLK1, DCTN1,
DDX17, DIRAS1, DIRAS2, DLG2, DLG4, DLGAP1, DNAJC6, DNM1, DOCK3, DYNC1H1, DYNLL2, ENC1, EPB41L1, FAIM2, FAM131B, FAM168A, FBXO41, GABBR1, GALNT17, GAS7, GDI1, GNAO1, GPRIN1, GRIN1, GRIN2B,
HECTD4, HERC1, HPCAL4, HTT, HUWE1, JPH3, JPH4, KALRN, KCNA2, KCNC1, KCNC3, KCNJ9, KCNQ2, KIAA0513, KIF1A, KIF1B, KIF3C, KIF5A, KLC1, KLC2, KMT2A, LMTK3, LONRF2, MACF1, MAP1A,
MAP2, MAPK8IP1, MAPK8IP2, MAPK8IP3, MAPT, MCF2L, MDGA1, MEGF8, MPRIP, MTCL2, MTURN, MYCBP2, MYO5A, MYT1L, NAPB, NCAM1, NCDN, NCS1, NDRG4, NFASC, NLGN2, NMNAT2, NRXN2, NSG2, NYAP1,
OLFM1, PACSIN1, PAFAH1B1, PDZD4, PEX5L, PHYHIP, PI4KA, PKD1, PPFIA3, PPP2R2C, PPP3R1, PREPL, PRRC2B, PRRT2, PSD, PTPRD, PTPRS, RAB3A, RAB6B, RERE, RIMS3, RP3-403A15.5, RP5-1187M17.10, RPH3A, RUNDC3A,
SBF1, SCAMP5, SCD5, SCN2A, SCN8A, SEPTIN3, SFPQ, SLC12A5, SLC17A7, SLC1A2, SLC22A17, SLC6A17, SLC8A2, SMARCC2, SNAP25, SNAP91, SPTAN1, SPTBN2, SPTBN4, SRCAP, SRCIN1, SREBF2, SRRM2, STMN3, STX1B,
STXBP1, SULT4A1, SV2A, SYN1, SYN2, SYNGAP1, SYNGR1, SYP, SYT1, SYT11, TMEM151B, TMOD2, TNPO2, TPPP, TRRAP, TTBK1, TUBB4A, UNC13A, UNC5A, VSNL1, WDFY3, WNK1, YLPM1, YWHAG, ZBTB18

Gene list: Pitt-Hopkins syndrome
